Organism: Xenopus laevis
Source: Alliance of Genome Resources disease annotations
Evidence codes: IEA electronic annotation

Associated genes (4):
- dclre1c.S (DNA cross-link repair 1C S homeolog): implicated via orthology, IEA based on DCLRE1C (Hsa)
- rag1.L (recombination activating gene 1 L homeolog): implicated via orthology, IEA based on RAG1 (Hsa)
- rag1.S (recombination activating gene 1 S homeolog): implicated via orthology, IEA based on RAG1 (Hsa)
- rag2.S (recombination activating gene 2 S homeolog): implicated via orthology, IEA based on RAG2 (Hsa)

Disease: Omenn syndrome
A severe combined immunodeficiency that has material basis in the RAG1 and RAG2 genes on chromosome 11p and the Artemis gene on chromosome 10p. It is characterized by erythroderma, desquamation, alopecia, chronic diarrhea, failure to thrive, lymphadenopathy, and hepatosplenomegaly.
Identifier: DOID:0060010
Synonyms: combined immunodeficiency with hypereosinophilia; familial reticuloendotheliosis, with eosinophilia; Omenn's syndrome; Omenns syndrome; severe combined immunodeficiency with hypereosinophilia
Parent terms: is a syndrome; is a severe combined immunodeficiency; is a Eosinophilia
